# IRF8 (interferon regulatory factor 8)

Organism: Homo sapiens
Source: ChEA3 tissue library, adipose
Content: genes co-expressed with the factor in samples of this tissue

Co-expressed genes (300):
LEP, PLPP1, CES1, HSPA12A, SNN, PYGL, TNMD, HLA-DRA, CLU, RAB6B, GGTA1P, KLHL31, ITIH5, CLIC2, ANKDD1A, HLA-DPB1, LITAF, AIF1, ASAH1, HLA-DPA1, RENBP, RNASE6, LGALS8, MAP2K1, P2RY14,
NCF4, MYZAP, SHTN1, PMEPA1, CD1C, CTSH, MFNG, CREG1, ADRA2A, LPAR6, IRF5, EPB42, OTULINL, HCLS1, FLI1, NPY5R, DMTN, GPR34, CALM1, ENPP4, AQP1, MT-CO1, CD74, MAFB, S1PR1,
ANXA1, HLA-DOA, ARHGDIB, C1orf115, CD86, PALMD, CD4, CYTH4, GNG2, PRKCD, ADPRH, TIPE2, FCER1G, LAIR1, ARHGAP42, BTK, TNIP1, NPY1R, HNMT, FOLR2, EGFL6, CALB2, RNASE1, ARRB2, FPR3,
GLYAT, TNFSF13, MS4A6A, C1QA, GIMAP6, TTYH2, FERMT3, MS4A4A, VLDLR, RRAGD, ALDH5A1, LRRC25, NRROS, FCER1A, CYBB, CYTH1, TM4SF18, ZNF541, RCSD1, ICAM2, IFNGR1, VWA5A, GIMAP5, PLBD1, HCK,
CLEC4A, CD40, VAMP8, GMFG, MCAM, C1orf162, CAB39, SUCNR1, ITM2A, MSTO1, FUCA1, TMEM37, TLR5, CD36, MS4A7, GNA15, GIMAP8, CPVL, INPP5K, HLA-DMB, HVCN1, PGCKA1, LCP2, RNF130, SLC24A3,
CSF1R, REEP5, EMCN, GIMAP2, STS, SNX10, A2M, SETD3, FMOD, HLA-E, LPGAT1, NAPSB, ALOX5AP, NDRG2, SYK, MARK1, EHD4, MGLL, SELENOP, KL, BHMT2, C3AR1, TSPAN12, CREBL2, MMRN2,
ADGRL4, MYCT1, CPNE2, SLC66A3, GPR160, KLF11, CD53, M1AP, C1QC, DUSP3, APBB1IP, ARHGAP27, SLC46A3, CLEC10A, AP1S2, MT-ND4, PPA1, TNFSF8, SLC15A3, SBDS, PTGER3, HLA-DRB1, MMD, PCOLCE2, GPC3,
TNFSF10, ALAD, SYNPO, PLEK, ITGB1BP1, PNPLA4, FBXL5, CCR1, RGCC, MBD2, STAT5B, TK2, ANXA5, HLA-DQB1, PIK3R5, ACKR1, APLNR, MT-ND1, WAS, LYN, DIPK2B, SCN4B, MT-ND2, CD209, MTARC1,
ELMOD3, TASL, LMBRD1, CALML4, ILRUN, CDH5, GNGT2, FAM107B, LMO2, N4BP2L1, PIK3AP1, TSPAN15, LAPTM5, TM6SF1, KAZN, AKR1C2, OSGIN2, PARVG, GPR183, AKR1C3, RHOQ, HMGB3P10, CYYR1, NMT2, RNF19A,
APOL3, KLF14, INHBB, CD300C, RGS5, H2AZ2, HHEX, C1QB, RTN3, TNFRSF1B, UGP2, RBM17, FFAR4, CD34, CRTAP, CTA-242H14.1, CCDC69, CACNA2D1, TMEM50B, FCGR2B, CMKLR1, CYP3A4, SLC25A16, BCAP29, CHRDL1,
PLCB2, CRYBB1, PTAFR, STK40, CAV1, CCDC107, HK3, CD164, SLC29A1, FAH, RAMP3, NHLRC3, BTC, CYRIB, TPRG1, TFEC, SPARCL1, ST6GAL1, CD1E, C20orf202, CMA1, XCL1, SLC1A3, AKIRIN2, EPHX2,
MEOX1, MKNK1, IGSF21, ZNF706, NSMCE4A, ARLN, EPDR1, EIF4E3, ITPK1, PNMA8B, PPT1, CSF2RB, CYRIA, SYNGR2, ACRBP, ALOX5, MMP28, TMBIM1, BCAP31, ACBD4, ESAM, IL6R, ANXA11, CCL13, TRPM2
